Transcription factor: SOX11 (SRY-box transcription factor 11)
Species: Homo sapiens
Database: ChEA3 tissue library, cervix
Content: genes co-expressed with the factor in samples of this tissue

Co-expressed genes (300):
LAIR1, KCNJ3, RPS6KA6, PDGFA, AC090602.2, TMBIM4, RP11-113I24.1, GPR85, TBXAS1, CYBB, UBTFL9, TSLIG1, ZNF90, LIMS1, GRM3, TYROBP, CHST5, MTCO1P22, NEUROD2, SDC3, CTB-63M22.1, DNMT3A, ATAD3C, CKLF-CMTM1, CD47,
CLEC5A, FERMT3, IGSF6, AIF1, KCNJ2, LAMTOR5, LRRC69, RP11-48B14.1, GSAP, TNFSF13B, SLC7A7, SLC11A1, FCN1, HCLS1, PLEKHA3, LCP1, HCST, RP3-340B19.2, GPRIN3, CCNI2, RUNX3, RHOH, SERPINB9, CD52, HLA-DMA,
MAFF, NSRP1, HLA-DRB1, LCP2, GABBR2, GPR84, RP11-706O15.8, RNASE6, TLR10, PILRA, FCGR3A, SVOP, AC073055.2, GLRX, LIPH, RP11-1046B16.1, EYA1, LPAR4, CD163, CD84, HS3ST3B1, HAMP, GIMAP4, APOBEC3D, SLC24A4,
CAMK2B, AC091633.2, RPL36A-HNRNPH2, AC090498.1, HLA-DRB3, BMPR1B, HOXA5, SCYL3, LYN, RBX1, LCMT2, FBP1, PAK3, RP11-360O19.5, ZNF684, ARHGAP25, TMSB4XP4, RP11-267J23.1, BTBD9, ZPR1, COMMD6, CALCRL, RPLP0P2, CFAP97D1, AL513523.1,
AL513523.2, COX17, RP11-217O12.1, HCK, CXCL14, LPXN, ITGAX, PCDHA5, PSENEN, S100B, IL5RA, MRPL57, RP11-38O23.4, SELENOK, RHBG, LY96, MS4A2, RPL3P4, CADM1, BST1, CCR1, ATP5PF, RGS18, DNAJC15, CCNB3P1,
ARHGDIB, MPP1, CD58, ARID3A, RPL21P131, RPL31P11, ST8SIA4, PEAK3, FCGR2B, IFI30, NOL7, HLA-DPB1, B2M, ATP5F1A, AHDC1, SP140L, RP11-7F17.1, MCEMP1, RBPJ, ATP5F1EP2, ENTPD1, SINHCAFP3, FPR3, SYNE4, LY86,
TLR2, C1orf162, AOAH, CSTA, TREM1, CTSS, USP8, RP11-405L18.4, CHRNA6, EVI2A, CMB9-22P13.1, AC017079.4, IRF2, RPL34, AQP9, NCF2, CD300E, CD86, ANKRD12, SENP2, SLIRP, MILR1, S100A12, RPS6P20, CCL5,
Z97634.3, KCNJ15, TPRKB, AC069542.1, PTPRC, ZNF567, IL7R, CYP20A1, RP11-771F20.1, ZNF843, MRPS33, FCGR1A, PIK3R5, TMEM106A, MS4A6A, CRIPT, CD3D, LGALS2, ALOX5AP, COMMD10, SDCCAG8, FPR1, C1orf54, MTCO1P40, GZMB,
CLEC4D, RP3-476K8.4, TASL, PTPRE, SELENOH, RP5-859M6.1, SLC16A10, ATG3, TNFSF15, RPS27L, LSM3, ZNF438, TNFRSF9, YWHAQP5, CLEC4E, PSTPIP2, LAMTOR3, CCL2, RP11-175B9.3, SLA, ARHGAP15, CD28, ZNF414, RRN3P3, LYZ,
B3GAT2, NSRP1P1, RP11-691N7.6, NPC2, GMFB, GPR183, ARMCX7P, LSM6, SNX22, FGL2, CSF2RA, FCER1G, SLITRK2, ZNF490, S100A8, MARCHF1, PTAFR, CTD-2287O16.1, ZNF302, CDKAL1, RPL26P31, UQCR10, RALYL, HLA-DMB, CD226,
AL353898.1, GMFG, REXO1L1P, TMEM35B, HLA-DRA, RIT1, CD14, GPM6A, ITGAM, FGF23, HLA-DPA1, CSTB, CD53, RP11-745O10.4, SLAMF8, LILRB2, NEDD4L, FYB1, C3AR1, CMTM7, RPL32P34, MTRNR2L3, SS18L2, AC006386.1, AC012005.1,
APOC1, ZNF660, RAMAC, ADA2, TMEM130, RP1-296G17.3, CSF1R, NCALD, TLR1, XCL2, CYP1A2, TRIM13, BCDIN3D, SYTL3, CYTIP, RNF181, SLC3A1, ZNF713, DNASE1L3, CD48, SUCNR1, CCR5, PNPLA8, MTND1P23, NLRP3
